Organism: Homo sapiens
Source: Enrichr library DepMap CRISPR GeneDependency CellLines 2023
Set type: genes whose CRISPR knockout reduces the fitness of a cancer cell line
Resource: https://depmap.org/

Genes (429):
EHMT2, CTNNB1, MRPL40, BRI3, UQCRB, KDM8, RBM33, SUZ12, CWC25, TSLIG3B, LIAS, TAF6L, TLCD3B, PYURF, ARHGAP27, UFM1, MRPS7, SETD5, TMSB10, MRPL28, HHEX, SELENOI, MRPL16, PODN, PPIH,
NDUFAF7, CLK2, MTERF3, SNRNP48, FNDC3B, OR5B3, NCOR1, SAP130, USP17L13, RREB1, BRCA2, PPA2, YEATS2, UBE4B, DPM2, COQ2, RTTN, ATP5MG, DCAF6, MCMBP, SEPHS2, MRPL14, NDUFS1, ENSA, MRPS30,
IBA57, CXXC1, ANKRD49, EMC1, PI4KB, PARL, MRPS6, DNAAF5, RABIF, CNOT2, AIFM1, FAAP24, UBE2G1, RPUSD4, MEX3A, MRPL19, NDUFB8, CTDNEP1, NUDT17, TAF1D, LIN7C, WAC, KMT2D, HSP90AA1, MARCHF6,
JUND, NDUFA1, NFATC2IP, BMPR1A, HARS2, MRPL24, KRTCAP2, CYC1, USP18, NDUFA13, GANAB, NDUFB2, OSBPL9, POLR3D, SLC29A2, HNRNPA1, ARF1, RTRAF, GCN1, EPS8L1, LARS2, SURF4, NDUFAF3, VAT1, MED10,
WARS2, DPM1, LARP6, TLE1, PPP1R3E, MRGPRX3, CXCL2, COG4, NDUFB5, UTP14A, MRPS28, TMEM41B, POLR2M, MRPS18B, MRPL12, SCLY, CEBPA, LAMTOR4, RHNO1, AARS2, PTDSS1, MRPL47, TIPRL, CMC1, COG7,
COA3, RRAGA, DPM3, CARS2, PDCD6IP, ZW10, EMC4, FASTKD5, MRPS18C, DAXX, DDX28, NDUFS2, COXFA4, LGALS9, BDH2, GRSF1, RNASEH1, METTL17, VPS52, MOGS, MTF1, ZFC3H1, PARS2, CENPO, ATP23,
ALG12, HIGD2A, POLG2, TRIM71, ZNF593, UQCRQ, MIPEP, CHST8, RPL41, METTL1, GET1, COA7, TEDC1, ZFPM1, NDUFS3, PSG5, NDUFA10, PRDM10, FAF2, FLRT1, EXOC8, RNF168, YAP1, TACC3, PTBP1,
CKS2, LPCAT3, TBC1D10C, NOS1AP, CIP2A, UQCR10, MRM2, CEND1, NDUFB4, OST4, CEP43, AKR1B15, NCOA6, KCTD10, CDK5RAP3, NDUFA5, FAAP20, NDUFB6, MPDU1, RMI2, EPS15L1, UFL1, CCP110, CSH2, TOR4A,
HES7, SOX10, HEMK2, FADD, CNOT9, PRORP, EARS2, CHD8, VPS54, SLC25A28, UBA5, ERAL1, KLB, MRPS25, EIF4EBP1, CTXN1, FKBP1A, HUS1, RASA4, CDK13, POLE3, HSPA14, VPS16, DDX1, MAPKAPK5,
PTGES3, PPP6C, TUBE1, CLRN2, ZDHHC24, POLR1G, PHC1, SAFB, RPL22L1, CORO1A, SCARF1, BTBD9, PIGL, UQCR11, COG5, TUFM, CYFIP1, GET4, NDUFA6, PNKP, NSUN4, AVPR1A, NDUFA8, KPNA2, SSBP3,
AKIRIN1, RSAD1, LLPH, BRMS1, ZNF217, NFE2L2, DERL2, FARS2, TRNAU1AP, ENO1, DMAC1, UBE2O, NDUFA2, SEPSECS, CALR, XRCC4, CARM1, TNPO1, ZFX, ANP32B, HSD17B12, PPP4R3A, THAP12, PSTK, UFC1,
NFE2L3, EPOP, SPMIP6, DDRGK1, NDE1, NOA1, GLRX3, CAMLG, PAQR6, BTAF1, BARD1, MICOS10, FGFR4, GOLGA6B, HAPLN2, PLCG1, PRAMEF18, C1QBP, DRAP1, MRPL2, UBE2G2, DROSHA, CHCHD3, VTI1B, SCNM1,
ATP5MC1, ARMC5, PABIR1, TPRKB, HSF1, MTIF2, VMA21, AHCYL1, CTAGE9, MTRF1L, LIN54, TRIT1, CHTOP, GSDMB, EGLN1, LGALS9B, CCDC12, KRTAP4-9, PROCA1, DPY30, SLC25A26, TEFM, ICE2, FOXM1, CDC25A,
STK35, NASP, OR4N2, KATNB1, COX6C, MRPS9, TWNK, NDUFC1, MRPL58, TRMT61A, COP1, PHF23, MAP1LC3B, ADGRL3, DUXA, MYBL2, ATMIN, SMIM3, SLC27A3, PRPF39, MTCH2, SLC25A38, RCN2, MRPL18, NDUFB11,
MANF, NUTM2A, MRPS31, SMIM7, SERF2, KIF22, EEFSEC, COX15, IDI1, MRPL46, COX11, LENG8, ATP5PO, SCAF11, LRRC37A2, TUBD1, CDC42SE1, TADA2A, RGPD4, TADA3, SMARCA4, MKRN1, KCNJ9, GATC, DOLPP1,
ZNF236, MICOS13, MTRFR, MRPS27, COX10, TROAP, DOLK, CELSR3, SRRM2, OXSM, COX4I1, OR5AK2, GAGE12H, ADAT2, CLPB, PSMG1, CEP295, OR4K1, NSMCE1, HOXC10, NR5A2, ZNF143, PTAR1, ALG9, PTMS,
OR7G2, MIB1, FRS2, ZRANB2, PGM5, XKR8, COX5B, GJA3, SCAF8, PNISR, EAF1, H3C11, ATP5ME, STRIP1, MRPL51, AURKAIP1, ZC3H3, RSPH9, SOWAHC, TSFM, EXOC4, KRT31, CTDSPL2, SEC62, MZT2A,
MRPL15, MON2, STT3A, E2F1

Gene set: HuH-7
